protein folding
Rattus norvegicus, Gene Ontology annotations

The process of assisting in the covalent and noncovalent assembly of single chain polypeptides or multisubunit complexes into the correct tertiary structure.

Identifier: GO:0006457
Parent terms: is a cellular process; part of protein maturation
Child terms with annotated genes: 'de novo' protein folding (8); protein folding in endoplasmic reticulum (7); protein refolding (23)
Aspect: biological process
Evidence codes: IBA biological aspect of ancestor; IDA direct assay; IEA electronic annotation; IEP expression pattern; IMP mutant phenotype; ISO sequence orthology; ISS sequence or structural similarity; TAS traceable author statement

Genes annotated directly (30):
- Ahsp (alpha hemoglobin stabilizing protein): acts upstream of or within, ISO | involved in, IEA; IBA
- Calr (calreticulin): involved in, TAS PMID:12270713; IEA; IBA; ISO
- Cryaa (crystallin, alpha A): involved in, IDA PMID:11598124
- Cryab (crystallin, alpha B): involved in, IDA PMID:18158587
- Dnajb1 (DnaJ heat shock protein family (Hsp40) member B1): acts upstream of or within, ISO | involved in, IEA; IBA; ISO
- Dnajb6 (DnaJ heat shock protein family (Hsp40) member B6): involved in, IBA; ISO
- Dnajb8 (DnaJ heat shock protein family (Hsp40) member B8): acts upstream of or within, ISO | involved in, IBA
- Ero1a (endoplasmic reticulum oxidoreductase 1 alpha): acts upstream of or within, ISO | involved in, ISS; IEA; ISO
- Erp29 (endoplasmic reticulum protein 29): involved in, TAS PMID:12039039
- Fkbp4 (FKBP prolyl isomerase 4): involved in, ISS; IBA; ISO
- Fkbp8 (FKBP prolyl isomerase 8): acts upstream of or within, ISO | involved in, IBA
- Hsp90ab1 (heat shock protein 90 alpha family class B member 1): involved in, TAS PMID:14987991; IMP (has input Cdk5r1; occurs in cerebral cortex neuron) PMID:17517623; IEA; IBA; 1 more
- Hspa4l (heat shock protein family A (Hsp70) member 4 like): involved in, IDA PMID:12423363
- Hspa8 (heat shock protein family A (Hsp70) member 8): acts upstream of or within, ISO | involved in, ISO
- Hsph1 (heat shock protein family H (Hsp110) member 1): acts upstream of or within, ISO | involved in, IBA
- Mesd (mesoderm development LRP chaperone): acts upstream of or within, ISO | involved in, IEA; ISS; ISO
- Pdcl (phosducin like): involved in, IDA PMID:12060742
- Pdcl3 (phosducin-like 3): involved in, IDA PMID:27496612; IBA; ISO
- Pdia4 (protein disulfide isomerase family A, member 4): involved in, IDA PMID:22665516; IBA
- Pdia6 (protein disulfide isomerase family A, member 6): involved in, TAS PMID:7876340
- Pfdn2 (prefoldin subunit 2): acts upstream of or within, ISO | involved in, IEA; IBA; ISO
- Ppib (peptidylprolyl isomerase B): involved in, ISS; IBA; ISO
- Ppid (peptidylprolyl isomerase D): involved in, IEA; ISS; IBA; ISO
- Ptges3 (prostaglandin E synthase 3): involved in, IBA; ISO
- Sgta (small glutamine rich tetratricopeptide repeat co-chaperone alpha): involved in, IDA (occurs in presynapse) PMID:21151134; IEP (occurs in presynapse) PMID:21151134
- Tcp1 (t-complex 1): involved in, TAS PMID:12915127; IEA; IBA; ISO
- Tor1a (torsin family 1, member A): involved in, ISS; IEA; ISO
- Uggt1 (UDP-glucose glycoprotein glucosyltransferase 1): involved in, TAS PMID:12518055
- Unc45a (unc-45 myosin chaperone A): acts upstream of or within, ISO | involved in, IBA; IEA
- Unc45b (unc-45 myosin chaperone B): acts upstream of or within, ISO | involved in, IBA; IEA

Genes annotated directly: involved in, IEA; IBA; ISO (10):
Pfdn1, Cct4, Cct2, Hsp90b1, Cct8, Cct3, Cct5, Cct7, Hsp90aa1, Pfdn6

Genes annotated directly: involved in, IEA (52):
Khsrp, Tbce, Clpx, Lyrm7, Ppil3, Atpaf2, ENSRNOG00000070967, Dnaja4, Wipf1, Tsc1, Dnaja2, Dnaja1, Ppih, Cox19, LOC134479420, Ric8a, Serpinh1, Ric8b, Psmd9, Aplf, Cwc27, Dnajb11, ENSRNOG00000065543, Calr4, Grpel1,
Mkks, Ppie, Pet100, Ppil1, LOC134479414, Pdrg1, Hypk, Grpel2, Tapbp, Cmc1, Nktr, Haus8l2, Ric3, Anp32e, Cox14, Hspa9, LOC134479421, Ppil2, Ppic, Ccdc47, Ranbp2, Coa3, Cdc123, Wdr83os, Dnajb13,
AABR07048992.1, LOC100911252

Genes annotated directly: involved in, IEA; ISO (11):
Cct6a, Cct6b, Dnaja3, Dnajb2, Dnajc7, Hspb6, Nmnat3, Nppa, Nppc, Pfdn4, Pfdn5

Genes annotated directly: acts upstream of or within, ISO (8):
RT1-DMa, Creld2, Dnajc1, Elp6, Zmynd10, RT1-DMb, Cd74, Cybc1

Genes annotated directly: involved in, ISS; ISO (4):
Chordc1, Clu, Fkbp6, Hspb1

Genes annotated directly: involved in, IBA (27):
Erp27, Dnajc18, St13, Nudcd2, Cdc37l1, Qsox1, Fkbp1a, Dnajb3, P4hb, Cdc37, ENSRNOG00000065699, Pdia3, Qsox2, Dnajb7, Pdilt, Ttc9, Zpr1, Fkbp1b, Ahsa1, Nudc, Arl2, Ahsa2, Pdcl2, Hspa4, Pdia2,
Fkbp10, Dnlz

Genes annotated directly: involved in, ISO (10):
Erp44, Bag1, Fkbp5, Hspa1a, Nppb, Tuba1a, Pex19, Bag3, Hspa1b, P3h1

Genes annotated directly: involved in, IEA; IBA (21):
- Calr3 (calreticulin 3)
- Canx (calnexin)
- Cct8l2 (chaperonin containing TCP1 subunit 8 like 2)
- Clgn (calmegin)
- Dnajb4 (DnaJ heat shock protein family (Hsp40) member B4)
- Dnajb5 (DnaJ heat shock protein family (Hsp40) member B5)
- Dnajc25 (DnaJ heat shock protein family (Hsp40) member C25)
- ENSRNOG00000065084
- ENSRNOG00000068575
- Hspd1 (heat shock protein family D (Hsp60) member 1)
- Hspd1l1 (heat shock protein family D (Hsp60) member 1 like 1)
- Hspd1l2 (heat shock protein family D (Hsp60) member 1 like 2)
- Hspe1 (heat shock protein family E (Hsp10) member 1)
- Pfdn6-ps1 (prefoldin subunit 6, pseudogene 1)
- Ppia (peptidylprolyl isomerase A)
- Ppial4d (peptidylprolyl isomerase A (cyclophilin A)-like 4D)
- Ppial4g (peptidylprolyl isomerase A like 4G)
- Ppidl1 (peptidylprolyl isomerase D-like 1)
- Ppif (peptidylprolyl isomerase F)
- Ppig (peptidylprolyl isomerase G)
- Trap1 (TNF receptor-associated protein 1)

Genes annotated directly: involved in, IBA; IEA; ISO (6):
Dnajb12, Dnajb14, Dnajc5, Fkbp9, Pdia5, Tbcd

Shown not to apply (1):
- Ppib : involved in, ISO

Further genes annotated to more specific terms (19):
Agr2, B2m, Dnajc10, Dnajc2, Dnajc3, Entpd5, Ero1b, Hspa13, Hspa14, Hspa1l, Hspa2, Hspa5, Hspb2, Lonp1, Sdf2, Sdf2l1, Selenof, Sh3glb1, Telo2
